Disease: PHARC syndrome
Species: Caenorhabditis elegans
Database: Alliance of Genome Resources disease annotations
Description: A syndrome that is characterized by polyneuropathy, hearing loss, cerebellar ataxia, retinitis pigmentosa and early-onset cataract.
Identifier: DOID:0080181
Synonyms: ABHD12-RELATED CONDITION; ABHD12-RELATED DISORDERS; PHARC; polyneuropathy, hearing loss, ataxia, retinitis pigmentosa, and cataract; polyneuropathy, hearing loss, ataxia, retinitis pigmentosa and cataract (PHARC); polyneyropathy, hearing loss, ataxia, retinitis pigmentosa, and cataract
Parent terms: is a autosomal recessive disease; is a retinitis pigmentosa; is a polyneuropathy; is a syndrome; is a cataract; is a Ataxia
Evidence codes: IEA electronic annotation

Associated genes (1):
- abhd-12 (Serine aminopeptidase S33 domain-containing protein): implicated via orthology, IEA based on ABHD12 (Hsa), Abhd12 (Mmu), abhd12 (Dre)
